Organism: Danio rerio
Source: Gene Ontology annotations
Aspect: biological process
Evidence codes: IEA electronic annotation

Genes annotated directly (2):
- cops7a (COP9 constitutive photomorphogenic homolog subunit 7A): involved in, IEA
- cops8: involved in, IEA

GO term: COP9 signalosome assembly
The aggregation, arrangement and bonding together of a set of components to form a COP9 signalosome.
Identifier: GO:0010387
Parent terms: is a protein-containing complex assembly
